Organism: Homo sapiens
Source: miEAA, miRPathDB GO Molecular function mature

microRNAs (1):
hsa-miR-454-5p

microRNA set: fructose-bisphosphate aldolase activity
